Organism: Homo sapiens
Source: Harmonizome dataset GO Biological Process Annotations 2015
Set type: biological process

Genes (8):
- BICD1 (BICD cargo adaptor 1)
- CASC3 (CASC3 exon junction complex subunit)
- EXOSC10 (exosome component 10)
- EXOSC2 (exosome component 2)
- EXOSC3 (exosome component 3)
- MEX3D (mex-3 RNA binding family member D)
- STAU1 (staufen double-stranded RNA binding protein 1)
- ZNF385A (zinc finger protein 385A)

Gene list: intracellular mrna localization
Any process in which mRNA is transported to, or maintained in, a specific location within the cell. (Gene Ontology, GO_0008298)
Link: http://amigo.geneontology.org/amigo/term/GO:0008298
